# phosphatidylserine biosynthesis II

Organism: Homo sapiens
Source: HumanCyc, ConsensusPathDB

Genes (1):
PTDSS2
